Transcription factor: NFYC (nuclear transcription factor Y subunit gamma) (part 2 of 2)
Species: Homo sapiens
Database: UniBind robust binding sites
Method: ChIP-seq peaks with a well-placed motif match, within 1000 bases of a transcription start site; from most of the collection's experiments

Genes with a site, most supported first, continued:
ZNF100, ZNF43, ZNF257, ZNF730, ZNF724, ENSG00000269107, ENSG00000283201, AC092329.4, ZNF91, ZNF675, PLEKHF1, AC008798.2, ANKRD27, RGS9BP, NUDT19, ENSG00000267475, ENSG00000290058, CEP89, FAAP24, CEBPG, ZNF792, HPN, PMIS2, LINC01766, RBM42,
ZBTB32, U2AF1L4, ENSG00000188223, PSENEN, ENSG00000267120, HSPB6, PROSER3, ARHGAP33, SDHAF1, ALKBH6, ENSG00000248101, LOC101927572, WDR62, THAP8, TBCB, POLR2I, ZNF529, ZNF529-AS1, ZNF382, ZNF790-AS1, ZNF585B, ZNF875, DPF1, YIF1B, TSLIG3C,
HNRNPL, SIRT2, NFKBIB, SARS2, MRPS12, PAK4, PAF1, MED29, PLEKHG2, TIMM50, DLL3, DYRK1B, PLD3, C19orf47, SERTAD1, AC010271.2, SERTAD3, SERTAD3-AS1, SHKBP1, LTBP4, COQ8B, SNRPA, ACTMAP, ENSG00000268975, RAB4B,
ENSG00000171570, HNRNPUL1, B9D2, TMEM91, DMAC2, ATP1A3, ENSG00000285505, ZNF574, ENSG00000289115, DEDD2, ZNF526, CIC, ENSG00000213904, SMG9, ZNF225-AS1, ZNF225, ZNF234, ENSG00000289428, TOMM40, ENSG00000267282, APOE, APOC1, APOC1P1, RELB, ZNF296,
TRAPPC6A, BLOC1S3, ENSG00000242675, ERCC2, ERCC1, FOSB, RTN2, OPA3, EML2, QPCTL, SNRPD2, ENSG00000279407, ENSG00000267395, DMWD, IRF2BP1, CCDC61, HIF3A, PPP5C, CALM3, PPP5D1P, DACT3, DACT3-AS1, PRKD2, SLC1A5, AC008622.2,
ARHGAP35, TMEM160, SAE1, DHX34, ENSG00000288827, NAPA, BICRA, BICRA-AS2, AC011466.1, SYNGR4, TMEM143, CYTH2, LOC105372430, SULT2B1, SPHK2, AC022154.1, DBP, SEC1P, IZUMO1, NUCB1, DHDH, BAX, FTL, GYS1, RUVBL2,
CGB2, ENSG00000267335, CGB1, CGB7, ENSG00000283251, LIN7B, PPFIA3, C19orf73, HRC, PIH1D1, ALDH16A1, RPL13A, SCAF1, AP2A1, MED25, TBC1D17, AKT1S1, VRK3, ZNF473, MYH14, KCNC3, AC008655.2, AC011473.3, SIGLECL1, ETFB,
AC008750.5, ENSG00000268889, AC018755.1, ENSG00000269388, ZNF613, PPP2R1A, ZNF766, ZNF701, ZNF816, ZNF816-ZNF321P, ZNF331, ENSG00000270347, PRPF31, TFPT, CNOT3, LENG1, RPS9, AC245052.1, LENG8, LENG8-AS1, RDH13, TNNI3, DNAAF3, LOC124904795, KMT5C,
AC020922.4, IL11, RPL28, UBE2S, ISOC2, ZNF628, ENSG00000269859, ZNF524, FIZ1, ZNF580, ENSG00000279959, ZNF444, ZSCAN5A, ZSCAN5A-AS1, PEG3, MIMT1, ZIM2, ZNF543, ZNF304, AC005261.2, ZNF17, ZNF749, ZNF772, ENSG00000268163, ENSG00000268266,
ZNF419, ENSG00000268107, ZNF773, ZNF549, ZNF416, ZIK1, ZNF530, ZNF211, ZNF551, ENSG00000269026, ZNF776, ENSG00000268750, ZNF587B, ZNF417, ENSG00000269476, ZNF256, VN2R19P, ZNF544, ENSG00000283515, ZNF8-ERVK3-1, ZNF8-DT, ZNF8, RPS5, MIR4754, ZNF584,
ENSG00000232098, ZNF324, ENSG00000267858, MZF1, RPL23AP79, EIPR1, AC108488.1, ID2, MBOAT2, ENSG00000290023, YWHAQ, TAF1B, GRHL1, LOC105373422, AC010969.1, KLF11, RRM2, PDIA6, LOC105373429, LOC100506405, TRIB2, AC009486.2, LRATD1, GACAT3, RDH14,
LAPTM4A, ENSG00000223734, AC098828.2, RHOB, ENSG00000290108, ATAD2B, UBXN2A, WDCP, ENSG00000286829, CENPO, PTRHD1, DNAJC27, DNAJC27-AS1, DNMT3A, ENSG00000289567, SELENOI, ADGRF3, CENPA, AGBL5, ZNF513, FNDC4, GCKR, SUPT7L, SLC4A1AP, YPEL5,
LCLAT1, LINC01946, SLC30A6, SLC30A6-DT, YIPF4, LINC03063, HNRNPLL, DHX57, MORN2, LINC01794, ZFP36L2, LINC01126, THADA, PLEKHH2, LRPPRC, ENSG00000288707, PPM1B, ENSG00000273106, ENSG00000285542, AC093702.1, SOCS5, ENSG00000222005, CALM2, ENSG00000273269, RN7SKP119,
MSH2, MSH6, FBXO11, LOC100506235, NRXN1, ENSG00000223897, RTN4, CFAP36, PNPT1, SANBR, XPO1, LOC107985767, ENSG00000289855, FAM161A, ENSG00000289247, EHBP1, OTX1, MDH1, WDPCP, UGP2, ENSG00000289943, LINC02579, SLC1A4, RAB1A, ENSG00000226819,
ETAA1, LINC01829, MXD1, C2orf42, SNRPG, VAX2, ENSG00000277764, MCEE, MPHOSPH10, PAIP2B, ZNF638, EMX1, SFXN5, RAB11FIP5, AC010913.1, PRADC1, CCT7, TPRKB, STAMBP, TET3, MOB1A, MTHFD2, AC073263.2, DCTN1, WBP1,
SEMA4F, HK2, HK2-DT, EVA1A-AS, DNAH6, CAPG, RNF181, ENSG00000288858, USP39, ST3GAL5, ENSG00000232504, IMMT, AC009309.1, KDM3A, RMND5A, ENSG00000266931, ANAPC1P2, RNU2-63P, LOC105374852, ENSG00000288734, EIF2AK3, EIF2AK3-DT, STARD7, ENSG00000204685, NCAPH,
ARID5A, LMAN2L, CNNM3, ENSG00000289135, ANKRD39, ACTR1B, LOC124900516, TXNDC9, IL1R2, MRPS9, MRPS9-AS2, AC064869.1, GACAT1, ENSG00000271284, NPHP1, BUB1, LOC105373554, BCL2L11, POLR1B, SLC20A1, ENSG00000237753, CKAP2L, DBI, C2orf76, PTPN4,
EPB41L5, RALB, RNU4ATAC, ENSG00000265451, PROC, IWS1, POLR2D, SAP130, POTEF, MED15P9, VMA22, IMP4, PTPN18, TUBA3D, R3HDM1, ZRANB3, MCM6, KYNU, ORC4, MBD5, LYPD6, RIF1, CACNB4, ENSG00000283228, NR4A2,
UPP2, ACVR1, PKP4, CCDC148, TANC1, TANK, ENSG00000224467, PSMD14, PSMD14-DT, TBR1, GCA, ENSG00000237844, COBLL1, AC019197.1, CSRNP3, TTC21B, B3GALT1, AC073050.1, CERS6, SPC25, PHOSPHO2, CFAP210, ENSG00000213160, SP5, LINC01124,
ERICH2, ENSG00000234350, AC010092.1, ENSG00000288958, DLX1, DLX2, DLX2-DT, MAP3K20, MAP3K20-AS1, SP3, ENSG00000289296, OLA1, SP9, RNU6-1290P, AC093459.1, LNPK, HOXD1, HAGLR, MIR7704, CHROMR, UBE2E3, ENSG00000236153, DUSP19, ZC3H15, PMS1,
ORMDL1, AC006460.1, GLS, STAT1, CAVIN2, ENSG00000233766, TMEFF2, AC064834.1, STK17B, COQ10B, MARS2, C2orf69, LOC101927687, SGO2, ORC2, ENSG00000183308, NDUFB3, HYCC2, CASP8, FLACC1, ALS2, FAM117B, CYP20A1, ENSG00000289294, LOC100287498,
AC009498.1, KLF7, MIR7845, CCNYL1, FZD5, AC083900.1, IDH1, IDH1-AS1, PTH2R, RPE, KANSL1L, AC006994.2, CPS1, LANCL1, ERBB4, ENSG00000289002, FN1, ENSG00000230695, AAMP, PNKD, CDK5R2, ABCB6, ANKZF1, ATG9A, DNPEP,
DNPEP-AS1, STK11IP, MOGAT1, ACSL3, SERPINE2, CUL3, RHBDD1, ENSG00000290086, AC009950.1, ARMC9, NUCLEOLIN, LINC00471, COPS7B, PDE6D, NPPC, ENSG00000289129, UGT1A1, HJURP, UBE2F, UBE2F-SCLY, SCLY, ILKAP, HES6, PER2, ENSG00000283635,
ENSG00000286160, HDAC4, HDAC4-AS1, LOC124908011, AC124861.1, GPC1, CAPN10, CAPN10-DT, PPP1R7, PASK, HDLBP, SEPTIN2, FARP2, ATG4B, THAP4, DTYMK, ING5, LINC03100, ENSG00000291147, FAM110A, ZNF343, ENSG00000256566, NOP56, MIR1292, IDH3B,
ENSG00000228293, PTPRA, ITPA, ENSG00000289494, ADISSP, CDC25B, ENSG00000274949, MAVS, PANK2, ENSG00000229539, PCNA, CDS2, LINC00654, GPCPD1, TRMT6, MCM8, ENSG00000286235, PAK5, MKKS, SLX4IP, TASP1, SEL1L2, MACROD2, BFSP1, DSTN,
RRBP1, ZNF133, DZANK1, POLR3F, SEC23B, RALGAPA2, RNA5SP477, XRN2, AL117332.1, LINC01427, ENSG00000230400, LOC124904963, LINC01431, ACSS1, ABHD12, GINS1, FRG1CP, ENSG00000291100, ID1, ENSG00000289875, BCL2L1, TPX2, ENSG00000289492, TTLL9, ASXL1,
DNMT3B, MAPRE1, E2F1, PXMP4, TP53INP2, LOC124904972, PHF20, RAB5IF, ENSG00000289373, RBL1, AL136172.1, MROH8, RPN2, MANBAL, LINC00489, CTNNBL1, VSTM2L, SACK1D, PLCG1, PLCG1-AS1, CHD6, SRSF6, ENSG00000288000, L3MBTL1, SERINC3,
LINC01260, YWHAB, AL008725.1, PABPC1L, PIGT, UBE2C, ACOT8, ZSWIM3, ZSWIM1, PCIF1, AL162458.1, CD40, TP53RK, ENSG00000271784, AL031666.3, ZMYND8, ENSG00000224565, CSE1L, CSE1L-DT, SNORD12, ENSG00000277967, SNAI1, PEDS1, PEDS1-UBE2V1, LINC01273,
PTPN1, PARD6B, ATP9A, SALL4, CYP24A1, AL139824.1, AURKA, CSTF1, AL157414.2, LINC01742, GNAS-AS1, ENSG00000274491, ENSG00000275069, ATP5F1E, ENSG00000289837, LOC105372705, LSM14B, ENSG00000289236, ADRM1, CABLES2, SLCO4A1, AL357033.1, DIDO1, GID8, RTEL1-TNFRSF6B,
RTEL1, TPD52L2, ENSG00000268858, ENSG00000290226, IQSEC3P3, LOC105377134, APP, LTN1, USP16, AF129075.2, MAP3K7CL, SOD1, ENSG00000234509, SCAF4, SYNJ1, PAXBP1-AS1, PAXBP1, EPCIP-AS1, LOC101928107, TMEM50B, GART, SON, ITSN1, CRYZL1, ENSG00000159216,
VPS26C, AP001412.1, HMGN1, FAM3B, ENSG00000227702, ZBTB21, ZNF295-AS1, RSPH1, RSPH1-DT, WDR4, NDUFV3, ENSG00000289857, ENSG00000182912, ENSG00000236382, COL18A1-AS2, FTCD, LSS, MCM3AP-AS1, C21orf58, PCNT, DIP2A, ENSG00000289421, BCL2L13, ATP6V1E1, DGCR2,
AC004471.1, ESS2, SLC25A1, UFD1-AS1, C22orf39, UFD1, CDC45, TXNRD2, ARVCF, TANGO2, DGCR8, ZDHHC8, DGCR6L, AC007663.3, AC007663.4, ENSG00000290981, CRKL, LRRC74B, ENSG00000206145, ENSG00000290799, UBE2L3, CCDC116, SDF2L1, LOC107985532, MIR301B,
ENSG00000284630, YPEL1, MAPK1, ZNF280B, ZNF280A, CABIN1, ENSG00000215464, HPS4, SRRD, ENSG00000223704, ENSG00000289489, MN1, CHEK2, HSCB, XBP1, Z93930.2, NF2, TBC1D10A, SEC14L4, GAL3ST1, ENSG00000223831, MORC2, TUG1, RPS15AP37, PLA2G3,
PISD, RFPL3, ENSG00000289873, ENSG00000236054, TIMP3, LARGE1, LINC01399, MCM5, RBFOX2, APOL3, TXN2, FOXRED2, IFT27, MPST, TST, PDXP-DT, PDXP, LGALS1, TRIOBP, GCAT, ANKRD54, MIR658, PLA2G6, GTPBP1, SUN2,
DNAL4, AL022318.1, ATF4, TNRC6B, ENSG00000261202, SGSM3, MRTFA, SLC25A17, RBX1, L3MBTL2, RANGAP1, TEF, ACO2, PHF5A, POLR3H, PMM1, CCDC134, SREBF2, CENPM, SMDT1, NDUFA6, NDUFA6-DT, AL021878.2, AC254562.2, TCF20,
ENSG00000182057, LINC01315, PACSIN2, SCUBE1, LINC01639, EFCAB6, EFCAB6-DT, SAMM50, PRR5, Z95331.1, PPARA, GTSE1, GTSE1-DT, BRD1, ALG12, CRELD2, PIM3, SELENOO, TRABD-AS1, SBF1, CHKB, CHKB-DT, ENSG00000144455, ARL8B, EDEM1,
AC026202.2, AC026202.3, LMCD1, ENSG00000227110, ENSG00000224808, THUMPD3, AC026191.1, SETD5, THUMPD3-AS1, MTMR14, OGG1, RPUSD3, CRELD1, TATDN2, ENSG00000289763, ENSG00000287964, PPARG, LINC01267, NR2C2, FGD5-AS1, HACL1, BTD, ANKRD28, AC090945.1, DPH3,
OXNAD1, SGO1, ENSG00000231304, RNU6-822P, NR1D2, NKIRAS1, TOP2B, MIR4442, NEK10, AC099535.2, SLC4A7, STT3B, ENSG00000288926, FBXL2, LOC124909362, UBP1, CLASP2, PDCD6IP, PDCD6IP-DT, MLH1, EPM2AIP1, RNU6-1301P, AC097359.3, ACAA1, OXSR1,
DLEC1P1, WDR48, SCN11A, SLC25A38, AC104850.2, RPSA, MYRIP, ENSG00000223797, RPL14, ULK4, VIPR1, SS18L2, ZBTB47, ENSG00000230084, CCDC13-AS2, HIGD1A, ENSG00000280571, TCAIM, AC104187.1, TMEM42, MIR564, SACM1L, ENSG00000230530, LZTFL1, AC099782.2,
ENSG00000288718, CRIPTO, CCDC12, KIF9, KLHL18, RPS27P30, MAP4, CDC25A, CCDC51, TMA7, ENSG00000164053, AC134772.1, UQCRC1, SLC26A6, ENSG00000228350, NDUFAF3, DALRD3, MIR191, QRICH1, ENSG00000290315, QARS1, RHOA, TCTA, ENSG00000290318, NICN1,
ENSG00000283189, DAG1, APEH, RNF123, MST1, GMPPB, RBM6, SLC38A3, GNAI2, TUSC2, RASSF1, RASSF1-AS1, C3orf18, CISH, MAPKAPK3, MANF, ENSG00000288988, DCAF1, TEX264, LOC124906237, DUSP7, POC1A, NT5DC2, UQCC5, SPCS1,
STIMATE, STIMATE-MUSTN1, RFT1, SELENOK, ENSG00000289063, CCDC66, TASOR, ARHGEF3-AS1, APPL1, HESX1, ARF4, ENSG00000272146, PDHB, PTPRG, ATXN7, LRIG1, KBTBD8, AC020655.1, SUCLG2, SUCLG2-DT, TAFA4, ARL6IP5, SAMMSON, FOXP1, ENSG00000163602,
CADM2, CGGBP1, C3orf38, PROS1, NSUN3, DHFR2, DCBLD2, AC091212.1, TMEM30CP, NIT2, TOMM70, LNP1, TMEM45A, ADGRG7, TFG, SENP7, ZBTB11, ZBTB11-AS1, CEP97, NXPE3, NFKBIZ, ALCAM, CBLB, ENSG00000288848, BBX,
IFT57, PLCXD2, PHLDB2, USF3, ATP6V1A, NAA50, AC108693.2, ZDHHC23, AC128687.2, QTRT2, CCDC191, ZNF80, ZBTB20, AC026341.1, ENSG00000288896, COX17, GSK3B, GSK3B-DT, RABL3, GTF2E1, POLQ, GOLGB1, ENSG00000288868, EAF2, IQCB1,
FAM162A, MIX23, WDR5B, ENSG00000242531, WDR5B-DT, SEC22A, SNX4, ALG1L1P, ALDH1L1, ALDH1L1-AS2, KLF15, UROC1, CHST13, CHCHD6, TPRA1, RUVBL1, EEFSEC, GATA2, AC112484.1, CIDECP2, ENSG00000290001, CNBP, LOC105374101, EFCAB12, MBD4,
IFT122, NUDT16, NUDT16-DT, CDV3, TF, EPHB1, PCCB, STAG1, STAG1-DT, SLC35G2, NCK1, NCK1-DT, SOX14, NME9, CEP70, SLC25A36, RNF7, ENSG00000285558, TFDP2, HLTF, HLTF-AS1, HPS3, TM4SF1, TM4SF1-AS1, AC108751.4,
RNF13, ERICH6, ERICH6-AS1, GPR171, MBNL1, LOC124909451, RAP2B, AC117394.2, ENSG00000289885, SLC33A1, ENSG00000284952, LOC105374174, MLF1, MLF1-DT, TRIM59, TRIM59-IFT80, KPNA4, KRT8P12, PDCD10, SERPINI1, GOLIM4, AC069243.1, TERC, Telomerase-vert, CLDN11,
ENSG00000285218, EIF5A2, AC061708.1, FNDC3B, NCEH1, AC108667.2, ECT2, LOC124900562, LINC02015, MFN1, ACTL6A, NDUFB5, MRPL47, ENSG00000288698, SOX2, ENSG00000289435, MCCC1, SNHG33, KLHL24, THPO, ENSG00000289500, EHHADH, MIR5588, MAP3K13, SENP2,
ETV5, DNAJB11, TBCCD1, ENSG00000197099, IL1RAP, HES1, ENSG00000289385, XXYLT1, ACAP2, FBXO45, WDR53, ENSG00000232065, NCBP2, NCBP2AS2, MELTF, DLG1, DLG1-AS1, DRC9, LMLN, ZNF721, ABCA11P, PCGF3-AS1, SLC26A1, FGFRL1, SPON2,
MAEA, UVSSA, SLBP, TACC3, TMEM129, NSD2, MXD4, RNF4, ADD1, NOP14, GRK4, NSG1, MSX1, JAKMIP1, C4orf50, JAKMIP1-DT, AC113615.1, WFS1, ENSG00000286176, PPP2R2C, MAN2B2, MRFAP1L2, LINC02482, S100P, ENSG00000279859,
TADA2B, CFAP184, GRPEL1, ENSG00000245468, AFAP1-AS2, LOC389199, AFAP1, WDR1, RNA5SP155, NKX3-2, PROM1, PACRGL, DHX15, PI4K2B, SEPSECS, ENSG00000281501, WDR19, ENSG00000249207, LIAS, RPL9, ENSG00000205794, TMEM33, ENSG00000249771, SLC30A9, ENSG00000250863,
LINC02475, ATP10D, ENSG00000286294, NIPAL1, CNGA1, DCUN1D4, SNORA26, DANCR, LOC107986281, MIR4449, AC104066.4, SCFD2, SRD5A3-AS1, TMEM165, EXOC1, PAICS, PPAT, AC069307.1, POLR2B, NOA1, CENPC, UGT2A3, AC021180.1, AREG, G3BP2,
NUP54, ENSG00000286074, SEPTIN11, ENSG00000289586, CCNG2, ENSG00000239793, CFAP299, ENOPH1, HNRNPDL, SEC31A, THAP9, THAP9-AS1, COPS4, PLAC8, COQ2, HELQ, MRPS18C, MAPK10, PTPN13, ABCG2, HERC6, HERC3, FAM13A, LOC105377329, ATOH1,
EIF4E, AC019131.1, H2AZ1, ENSG00000245322, PPP3CA, PPP3CA-DT, UBE2D3, ENSG00000246560, CISD2, PAPSS1, CYP2U1, CYP2U1-AS1, HADH, OSTC, CFI, ENSG00000285330, ZGRF1, LARP7, ANK2, ARLN, GTF2IP12, ENSG00000291203, CCNA2, BBS7, BBS7-DT,
LINC01091, FAT4, INTU, PGRMC2, JADE1, PCDH10, PCDH10-DT, AC018680.1, SCOC, ENSG00000196951, ELMOD2, TBC1D9, ENSG00000273472, LINC02432, SMARCA5, GUSBP5, LSM6, TMEM184C, ENSG00000251298, NR3C2, AC104819.3, TRIM2, ENSG00000288637, GASK1B, ETFDH,
C4orf46, RNU6-128P, AC021134.1, TMEM192, MSMO1, AADAT, HMGB2, ENSG00000288728, FBXO8, CEP44, SPCS3, SPCS3-AS1, ENSG00000289149, ENSG00000289951, ING2, ING2-DT, TRAPPC11, RWDD4, ENSG00000287349, STOX2, LINC02363, ENSG00000249096, IRF2, AC099343.2, IRF2-DT,
AC099343.4, CASP3, CENPU, ACSL1, SLC25A4, LRP2BP, ANKRD37, SORBS2, AC108865.1, FRG1, FRG1-DT, ENSG00000248925, PDCD6, PDCD6-AHRR, ZDHHC11, LINC01511, MTRR, FASTKD3, LINC02226, MIR4458HG, AC091965.1, LINC02213, ENSG00000250106, OTULINL, ENSG00000248693,
ENSG00000249359, GUSBP1, CDH12, PRDM9, C5orf22, DROSHA, RNU6-1079P, TARS1, ENSG00000249572, LOC124900957, ENSG00000290548, DNAJC21, CAPSL, CAPSL-DT, NADK2, SLC1A3-AS1, ENSG00000248587, PTGER4, ENSG00000289540, RIMOC1, AC008875.3, AC008875.1, ENSG00000177738, NIM1K, HMGCS1,
NNT, ENSG00000248092, MRPS30, MRPS30-DT, LINC02105, ARL15, ENSG00000288957, CDC20B, MIR449C, PLPP1, IL6ST, IL6ST-DT, AC008391.1, MIER3, LOC101928505, PLK2, PDE4D, PART1, ENSG00000273701, ENSG00000275634, DEPDC1B, ENSG00000287434, ERCC8, NDUFAF2, ADAMTS6,
PPWD1, CENPK, MAST4, PIK3R1, CCNB1, AC010273.2, KGD4, MCCC2, ENSG00000285804, MRPS27, TNPO1, ENSG00000249085, ENC1, HMGCR, AC008897.2, POC5, ARSB, LOC124901013, FAM151B, FAM151B-DT, CKMT2, ENSG00000205464, ST13P12, XRCC4, TMEM167A,
ENSG00000289462, ADGRV1, LUCAT1, Metazoa_SRP, ARRDC3-AS1, ARRDC3, NR2F1-AS1, NR2F1, MIR2277, ENSG00000287180, ARSK, SKIC3, LINC01554, AC008592.4, AC008592.2, ENSG00000249746, CAST, ERAP1, RGMB, RGMB-AS1, CHD1, LOC100289230, AC027315.1, SLCO4C1, LOC105379109,
FBXL17, ENSG00000286503, FER, PJA2, MAN2A1, ENSG00000271849, TMEM232, STARD4, STARD4-AS1, APC, SRP19, DCP2, MCC, YTHDC2, ENSG00000286839, KCNN2, COMMD10, ENSG00000271918, SEMA6A, DTWD2, TNFAIP8, CSNK1G3, ENSG00000288766, ENSG00000248752, GRAMD2B,
PHAX, LMNB1, LMNB1-DT, CDC42SE2, FNIP1, ENSG00000273217, ENSG00000279584, ACSL6-AS1, P4HA2-AS1, IRF1, ENSG00000288758, SLC25A48, HNRNPA0, BRD8, KIF20A, CDC23, ETF1, ENSG00000289155, SNORA74D, SPATA24, ENSG00000286403, PSD2-AS1, PURA, ENSG00000254363, ANKHD1,
ANKHD1-DT, ANKHD1-EIF4EBP3, APBB3, SLC35A4, MIR6831, IK, NDUFA2, MIR3655, ZMAT2, AC005618.1, PCDHGC3, DIAPH1, ENSG00000228737, DELE1, ENSG00000280047, ARHGAP26, LARS1, RBM27, RBM27-POU4F3, TCERG1, ADRB2, PCYOX1L, ENSG00000253618, MIR145, SLC26A2,
TCOF1, CD74, DCTN4, IRGM, GPX3, ANXA6, AC008641.1, G3BP1, ATOX1, LOC100652758, SAP30L, SAP30L-AS1, LARP1, HAVCR2, MED7, THG1L, PWWP2A, PTTG1, CCNG1, ENSG00000254186, HMMR, NUDCD2, MAT2B, LINC01947, STK10,
UBTD2, AC110011.1, ERGIC1, CREBRF, STC2, CPEB4, NOP16, HIGD2A, RNF44, MXD3, LMAN2, GRK6, PDLIM7, TMED9, RMND5B, NHP2, ENSG00000289726, HNRNPAB, ENSG00000289390, ZNF354B, RUFY1, CANX, MAML1, SQSTM1, TBC1D9B,
ENSG00000278965, RASGEF1C, MAPK9, MAPK9-DT, GFPT2, CNOT6, AC008443.4, SNORD96A, AC008443.3, FOXQ1, FOXC1, ENSG00000230438, SERPINB6, NQO2-AS1, TUBB2B, ENSG00000288840, ENSG00000284823, AL139095.5, BMP6, EEF1E1, LOC105374910, ENSG00000265818, ENSG00000285219, GCNT2, NEDD9,
AL445430.2, ENSG00000233656, TMEM170B, ENSG00000285639, AL353152.2, MYLIP, ENSG00000286631, SUMO2P13, KIF13A, TPMT, KDM1B, DEK, LNC-LBCS, MBOAT1, ENSG00000227803, AL132775.1, E2F3, ENSG00000289981, SOX4, NRSN1, DCDC2, MRS2, GMNN, RNU6-987P, AL022170.1,
H4C1, H2AC4, ENSG00000234816, H2BC3, H4C3, H2AC6, H2BC4, ENSG00000291336, H2BC5, ENSG00000289117, ENSG00000291338, H2AC7, H2BC7, ENSG00000282988, H2BC8, H2AC8, H3C6, H1-3, H2BC9, H3C7, H2AC10P, H2BC10, ENSG00000290789, H3C9P, BTN3A2,
BTN3A1, BTN3A3, ENSG00000290055, ZNF322, LINC00240, GUSBP2, H2BC11, H2AC11, H2BC12, MIR3143, H2AC12, ENSG00000290009, H3C10, H2BC14, H2AC14, H2BC15, H2AC15, H2BC16P, H2AC16, H2BC17, H2AC17, ZNF165, AL121944.1, ZSCAN16, ZSCAN31,
ENSG00000289467, ENSG00000290051, SCAND3, SCAND3-AS1, ENSG00000225173, ENSG00000224157, HLA-F, ENSG00000225864, HLA-F-AS1, ENSG00000227758, ENSG00000273340, HLA-A, ENSG00000227766, POLR1H, POLR1HASP, ENSG00000278773, TRIM15, TRIM26, HLA-L, HLA-E, LINC02569, MRPS18B, PPP1R10, MDC1, TUBB,
TCF19, CCHCR1, POU5F1, HLA-C, ENSG00000288813, ENSG00000229836, HLA-B, ENSG00000271581, MICA, HCP5, ENSG00000233902, MICB, NFKBIL1, ATP6V1G2, ATP6V1G2-DDX39B, PRRC2A, ENSG00000289375, APOM, BAG6, CSNK2B, GPANK1, ENSG00000263020, MSH5, CLIC1, MSH5-SAPCD1,
ENSG00000235663, HSPA1A, HSPA1L, HSPA1B, ENSG00000289829, NEU1, C2, EHMT2, WHR1, DXO, ATF6B, FKBPL, RNF5, AGPAT1, GPSM3, HLA-DRA, ENSG00000196301, HLA-DRB1, HLA-DQB1, HLA-DOB, LINC03219, ENSG00000289559, HLA-DMA, ENSG00000248993, BRD2,
AL645941.3, HLA-DOA, HLA-DPB1, HLA-DPB2, ENSG00000291111, HSD17B8, HCG25, ENSG00000289975, PFDN6, WDR46, MIR6834, ZBTB22, DAXX, KIFC1, PHF1, CUTA, SYNGAP1, ZBTB9, ENSG00000274259, BAK1, SMIM29, SMIM29-AS1, PPARD, FKBP5, BRPF3,
ENSG00000246982, SRSF3, CDKN1A, PPIL1, PIM1, TBC1D22B, TMEM217, TMEM217B, RNF8, CCDC167, GLO1, KIF6, MOCS1, TUBBP9, NFYA, OARD1, TFEB, USP49, CCND3, TAF8, TBCC, CNPY3, ENSG00000287825, ENSG00000231113, GNMT,
PPP2R5D, PPP2R5D-DT, MRPL2, KLC4, CRIP3, MAD2L1BP, GTPBP2, MYMX, ENSG00000237530, ENPP4, AL035701.1, ENPP5, CYP39A1, SLC25A27, PGK2, LOC101927020, MCM3, ENSG00000216775, LOC730101, ELOVL5, LINC01564, RAB23, KHDRBS2, PTP4A1, AL135905.1,
LOC128125822, MTO1, ENSG00000289286, IRAK1BP1, HMGN3, LCA5, AL391840.3, TTK, BCKDHB, TENT5A, IBTK, UBE3D, DOP1A, PGM3, RWDD2A, TBX18, LINC02535, PKMP3, ORC3, RARS2, RNGTT, ENSG00000280277, ENSG00000289931, PNRC1, PNRC1-DT,
CASP8AP2, EPHA7, ENSG00000289081, MMS22L, MIR2113HG, POU3F2, PNISR, ENSG00000228506, LIN28B, LIN28B-AS1, RTN4IP1, QRSL1, BEND3, ENSG00000287044, DDO, LOC105377940, CDK19, AMD1, TRAF3IP2, MARCKS, MROCKI, FRK, DSE, TSPYL1, RWDD1,
ENSG00000289304, RSPH4A, NUS1, ENSG00000289372, ASF1A, MAN1A1, AL078600.1, HSF2, HEY2, HEY2-AS1, AKAP7, CCN2, LINC01013, STX7, TBPL1, SLC2A12, SGK1, MTFR2, BCLAF1, LOC124901408, PEX7, NHSL1, CCDC28A, CCDC28A-AS1, ENSG00000229017,
LTV1, UTRN, STXBP5-AS1, AL031056.1, ZC3H12D, NUP43, RAET1G, MTHFD1L, FBXO5, AL080276.2, TFB1M, AL355297.2, MIR4466, ARID1B, SNX9, TMEM181, AL078604.4, WTAP, ACAT2, SOD2-OT1, SOD2, MRPL18, TCP1, LOC124901499, MPC1,
ENSG00000261420, RAMACL, RPS6KA2, CCR6, PSMB1, TBP, PDCD2, SUN1, GET4, ADAP1, CHLSN, MICALL2, ENSG00000225981, CHST12, LFNG, GNA12, RN7SKP130, SDK1, AP5Z1, ENSG00000287541, TNRC18, ENSG00000290091, ACTB, AIMP2, PMS2,
AC004895.1, USP42, ENSG00000290835, CCZ1B, C1GALT1, RPA3, UMAD1, ENSG00000283549, GLCCI1, PHF14, ARL4A, ANKMY2, BZW2, TSPAN13, LOC105375170, SNX13, ENSG00000279048, SP4, ENSG00000290069, HYCC1, NUP42, IGF2BP3, ENSG00000289109, GSDME, OSBPL3,
CYCS, ENSG00000290106, ENSG00000288962, HOXA1, HOTAIRM1, ENSG00000276528, HOXA4, HOXA13, ENSG00000243766, ENSG00000276609, HIBADH, ENSG00000235669, PRR15, ENSG00000223813, ENSG00000225264, DPY19L2P3, FKBP14, MTURN, LOC105375216, ZNRF2, GGCT, ENSG00000196295, GARS1, ENSG00000237004, DPY19L1,
ENSG00000287249, STARD3NL, BLVRA, PGAM2, AC017116.1, POLM, POLD2, NUDCD3, NPC1L1, DDX56, OGDH, PPIA, H2AZ2, H2AZ2-DT, SEPTIN7P2, ENSG00000291208, LINC03209, TNS3, C7orf57, DDC, SEC61G, SEC61G-DT, CCT6A, PSPH, CHCHD2,
ZNF680, ENSG00000286456, ZNF107, ZNF138, ZNF273, ERV3-1, ENSG00000239985, CCT6A3P, ENSG00000289108, ZNF92, CCT6P1, LINC03006, CCT6A2P, ENSG00000272693, ASL, TPST1, LINC00174, LINC03011, KCTD7, ENSG00000284461, ENSG00000289177, GTF2IRD1P1, SBDS, TYW1, ENSG00000291153,
PMS2P4, TYW1B, SBDSP1, PMS2P7, STAG3L3, BAZ1B, BCL7B, BUD23, DNAJC30, CLDN4, METTL27, GTF2IRD1, GTF2I, ENSG00000277072, ENSG00000289346, ENSG00000290833, GTF2IRD2B, RHBDD2, TMEM120A, ENSG00000289059, CCDC146, ENSG00000214439, ENSG00000291121, RSBN1L, APTR,
PHTF2, TMEM60, GNAI1, ENSG00000279326, ABCB1, RUNDC3B, SRI, ENSG00000285772, PEX1, RBM48, SAMD9, BET1, PDK4, ENSG00000231170, SLC25A13, DLX6, ASNS, TECPR1, ARPC1B, ZNF789, ZNF394, ZKSCAN5, CYP3A5, AZGP1, ZSCAN21,
MCM7, AP4M1, AC073842.1, LAMTOR4, ENSG00000288976, PMS2P1, ENSG00000272752, ENSG00000290682, ZCWPW1, MEPCE, TSC22D4, AGFG2, LRCH4, FBXO24, MOSPD3, ACTL6B, EPO, EPHB4, ACHE, SERPINE1, FIS1, FAM185A, AC105052.5, PMPCB, ENSG00000228393,
ENSG00000239569, RINT1, ENSG00000280439, HBP1, DLD, DNAJB9, THAP5, DOCK4, ZNF277, SAMTOR, TES, ENSG00000275359, LSM8, ING3, FAM3C, AASS, ENSG00000234418, FEZF1, FEZF1-AS1, SND1, ENSG00000240790, ENSG00000242588, ENSG00000273270, CALU, TSPAN33,
STRIP2, LOC105375501, ENSG00000290319, KLHDC10, CEP41, LOC101928782, CHCHD3, RNU6-92P, EXOC4, AKR1B1, BPGM, CYREN, AC083862.3, DGKI, ENSG00000289438, CREB3L2, TRIM24, FMC1, FMC1-LUC7L2, LUC7L2, AC083880.1, KLRG2, MKRN1, BRAF, CASP2,
ENSG00000231840, TCAF1, EZH2, PDIA4, ZNF282, ZNF862, ATP6V0E2, ATP6V0E2-AS1, ZNF775, ZNF775-AS1, KCNH2, ABCB8, AGAP3, ABCF2, ABCF2-H2BK1, RHEB, LINC01003, ACTR3B, ENSG00000289146, ENSG00000214106, MNX1, ENSG00000243479, FBXO25, AGPAT5, ENSG00000249898,
ENSG00000254367, TNKS, ENSG00000253695, PINX1, GATA4, FDFT1, AC069185.1, LONRF1, SLC7A2, NAT1, NUDT18, PIWIL2, ENSG00000254064, SLC25A37, NKX3-1, KCTD9, CDCA2, BNIP3L, SDAD1P1, DPYSL2, STMN4, TRIM35, PTK2B, ESCO2, RNU6-1276P,
PBK, LOC100130612, FBXO16, ENSG00000247134, POFUT3, RNF122, AC124067.4, ZNF703, PLPBP, BAG4, LSM1, NSD3, AC087623.2, LETM2, AC016813.1, ADAM9, TM2D2, GINS4, AP3M2, AC103724.3, SPIDR, MCM4, PRKDC, SNAI2, ENSG00000288761,
LYPLA1, CHCHD7, PLAG1, AC068389.1, ASPH, MIR4470, ARMC1, MTFR1, ADHFE1, ENSG00000285791, AC009879.4, MYBL1, SGK3, CSPP1, COPS5, LACTB2, XKR9, ENSG00000285579, TERF1, RDH10-AS1, UBE2W, ENSG00000258677, ENSG00000286113, ELOC, PEX2,
ENSG00000288756, ZC2HC1A, ENSG00000286675, HEY1, LINC01607, ZBTB10, RBIS, RMDN1, RIPK2, PARAIL, OSGIN2, OTUD6B, OTUD6B-AS1, TRIQK, TMEM67, PDP1, MIR378D2HG, MIR378D2, RAD54B, ESRP1, INTS8, NDUFAF6, CCNE2, TP53INP1, UQCRB,
UQCRB-AS1, SDC2, POP1, RIDA, OSR2, AC016877.3, POLR2K, SPAG1, YWHAZ, ZNF706, UBR5, KLF10, LOC101927245, AZIN1, ENSG00000289653, LRP12, EIF3E, EMC2, EBAG9, EBAG9UORF, SYBU, ENSG00000248050, LINC01608, EIF3H, UTP23,
SLC30A8, MED30, EXT1, AC016405.2, TBC1D31, ATAD2, SQLE, SQLE-DT, CASC11, PHF20L1, ZFAT, PTP4A3, ASTILCS, LINC00051, TSNARE1, AC134682.1, LY6S-AS1, RHPN1, RHPN1-AS1, MAFA, PYCR3, SHARPIN, MAF1, HGH1, MROH1,
HSF1, BOP1, SLC39A4, ZFTRAF1, AC084125.1, GPT, RECQL4, LRRC14, ZNF34, ZNF252P-AS1, ZNF252P, DMRT2, PUM3, ENSG00000289552, PLPP6, RCL1, JAK2, RIC1, INCR1, ERMP1, BRD10, MIR4665, GLDC, MAHAC, MPDZ,
AL162386.2, MLLT3, FOCAD, FOCAD-AS1, TZMP1, APTX, NOL6, UBAP1, ENSG00000227383, NUDT2, KIF24, DCTN3, SIGMAR1, GALT, ENSG00000258728, IL11RA, DNAJB5, DNAJB5-DT, VCP, FANCG, STOML2, ATOSB, ENSG00000288586, AL133410.1, TMEM8B,
HINT2, FAM221B, ENSG00000285645, CLTA, GNE, MELK, ZBTB5, POLR1E, TRMT10B, SHB, ALDH1B1, IGFBPL1, FRG1JP, KLF9, ABHD17B, C9orf85, LINC01504, ALDH1A1, RORB, C9orf40, ENSG00000203321, CARNMT1, NMRK1, OSTF1, PRUNE2,
PSAT1, TLE1, TLE1-DT, FRMD3-AS1, HNRNPK, RMI1, AL353752.2, DAPK1, CTSL, CKS2, GADD45G, ENSG00000285907, IARS1, BICD2, FAM120A, FAM120AOS, PTPDC1, MIRLET7A1HG, PCAT7, ENSG00000158169, PTCH1, ERCC6L2-AS1, ERCC6L2, ZNF367, HABP4,
CDC14B, CTSV, NANS, CORO2A, TBC1D2, TGFBR1, ERP44, INVS, ZNF189, MRPL50, RNF20, PGAP4, CT70, CTNNAL1, TXN, ALAD, RGS3, ORM2, AL138895.1, LOC101928797, MEGF9, PHF19, CNTRL, GSN, STOM,
LOC102723324, LHX6, AL359636.2, PDCL, ZBTB26, RABGAP1, ENSG00000286718, STRBP, LHX2, NR5A1, MIR181A2HG, RPL35, ARPC5L, SCAI, RABEPK, HSPA5, HSPA5-DT, ENSG00000229582, RALGPS1, SLC2A8, STXBP1, TTC16, PTRH1, AL162586.2, ST6GALNAC6,
PIP5KL1, EEIG1, SLC25A25, NAIF1, AL360268.1, GOLGA2, SWI5, ODF2, SET, ENSG00000234705, ZDHHC12, ENSG00000223478, ENDOG, SPOUT1, PHYHD1, MIGA2, DOLPP1, AL592211.2, IER5L, ENSG00000204055, ENSG00000179082, NTMT1, C9orf78, USP20, FUBP3,
EXOSC2, ABL1, LOC128092248, NUP214, PLPP7, ENSG00000289000, GTF3C5, LOC105376306, SLC2A6, RNU6ATAC, COL5A1, LOC105376314, TMEM250, CARD9, ENSG00000289701, CCDC183, ENSG00000272679, PHPT1, ENSG00000288873, EDF1, TRAF2, MIR4479, ENSG00000148362, SAPCD2, LRRC26,
MIR3621, TPRN, TUBB4B, BX255925.4, MRPL41, ZMYND19, PLCXD1, GTPBP6, SLC25A6, ENSG00000289620, GYG2, ARSF, TBL1X, MSL3, TCEANC, ASB9, PIGA, CLTRN, ENSG00000285602, CA5BP1, ZRSR2, AP1S2, TXLNG, RBBP7, REPS2,
SCML1, CDKL5, PDHA1, SMS, ACOT9, SAT1, SAT1-DT, LOC127933115, PDK3, PCYT1B, POLA1, ARX, GK, MID1IP1, AF241728.2, ATP6AP2, ENSG00000270069, CHST7, RP2, RGN, NDUFB11, RBM10, CDK16, USP11, ELK1,
ZNF630, AC244636.3, LOC791091, PORCN, PORCN-DT, EBP, ENSG00000286268, RBM3, AC115618.1, WAS, SUV39H1, AC231533.1, HDAC6, PQBP1, TIMM17B, SLC35A2, PIM2, OTUD5, RNU6-722P, ENSG00000288908, GRIPAP1, TFE3, WDR45, PPP1R3F, MAGED1,
FAM156A, TSPYL2, KANTR, AL591212.1, HSD17B10, PHF8, APEX2, ARHGEF9, LOC128031833, AMER1, AL356317.2, LAS1L, STARD8, EFNB1, IGBP1, KIF4A, PDZD11, DLG3, DLG3-AS1, SNX12, GJB1, ZMYM3, NONO, TAF1, ENSG00000215120,
PIN4, ERCC6L, JPX, ENSG00000274430, ENSG00000276784, RLIM, UPRT, PBDC1, ATRX, MAGT1, DACH2, TRMT2B, CENPI, GLA, HNRNPH2, ZMAT1, MORF4L2, ENSG00000231154, ENSG00000288597, ENSG00000234345, ZCCHC18, DNAAF6, NUP62CL, PSMD10, ATG4A,
IRS4, ENSG00000237863, AMOT, PLS3, WDR44, ZCCHC12, LONRF3, ENSG00000227864, TMEM255A, CUL4B, MCTS1, MEMO1P4, STAG2, ENSG00000232412, ZDHHC9, AIFM1, AL139234.1, ENOX2, GPC3, PHF6, ZNF449, ZNF75D, RBMX, EOLA1, ENSG00000241489,
EOLA1-DT, EOLA2, EOLA2-DT, MTM1, HMGB3, NSDHL, CETN2, ENSG00000063587, TREX2, HAUS7, PLXNB3, IDH3G, SSR4, NAA10, MECP2, EMD, DNASE1L1, TAFAZZIN, ATP6AP1, ATP6AP1-DT, SLC10A3, IKBKG, DKC1, CMC4, BRCC3,
MTCP1, VBP1, ENSG00000231988, GYG2P1, TXLNGY, BCORP1
